Phenotype: abnormal tectorial membrane covernet morphology
Species: Mus musculus
Database: Mouse Genome Informatics, Mammalian Phenotype annotations of single-gene genotypes
Description: any structural anomaly of the anastomosing network of large caliber fibrils that run predominantly longitudinally over the upper surface of the tectorial membrane; in mice, the covernet fibrils are continuous with the underlying striated-sheet matrix of the TM, and appear as electron-dense rods that can be a micron or more in diameter
Identifier: MP:0014090
Parent terms: is a abnormal tectorial membrane morphology

Genes whose perturbation gives this phenotype (1):
- Tecta (tectorin alpha): Tecta<tm3.1Gpr>/Tecta<+> PMID:24363064; Tecta<tm4.1Gpr>/Tecta<+> PMID:24363064; Tecta<tm5.1Gpr>/Tecta<+> PMID:24363064
